PMC8141444-jitc-2020-001335supp005.xlsx-UNC-0638 Response signatures-Down By UNC-0638
Homo sapiens, Enrichr library Rummagene signatures

Study: PMC8141444
Set type: gene sets mined from supplementary tables of open-access papers
Resource: https://rummagene.com/

Labelled down (42):
- NMT2 (N-myristoyltransferase 2)
- ZNF667 (zinc finger protein 667)
- ZNF268 (zinc finger protein 268)
- LAMA1 (laminin subunit alpha 1)
- HMMR (hyaluronan mediated motility receptor)
- PROSER2 (proline and serine rich 2)
- PKNOX2 (PBX/knotted 1 homeobox 2)
- MYCN (MYCN proto-oncogene, bHLH transcription factor)
- COLGALT2 (collagen beta(1-O)galactosyltransferase 2)
- PITPNC1 (phosphatidylinositol transfer protein cytoplasmic 1)
- PRSS12 (serine protease 12)
- RUMY1 (regulator of UNG2 and MKLN1 interacting yippee protein 1)
- TAF7 (TATA-box binding protein associated factor 7)
- HJURP (Holliday junction recognition protein)
- GAL (galanin and GMAP prepropeptide)
- CREB3L4 (cAMP responsive element binding protein 3 like 4)
- EXOSC7 (exosome component 7)
- PAWR (pro-apoptotic WT1 regulator)
- SMS (spermine synthase)
- RUMY4 (RUMY family member 4)
- ZNF484 (zinc finger protein 484)
- RMI2 (RecQ mediated genome instability 2)
- HIVEP2 (HIVEP zinc finger 2)
- NRP2 (neuropilin 2)
- COL4A2 (collagen type IV alpha 2 chain)
- COL1A1 (collagen type I alpha 1 chain)
- CTSF (cathepsin F)
- CLEC2D (C-type lectin domain family 2 member D)
- SIX1 (SIX homeobox 1)
- RUMY2 (RUMY family member 2)
- ZNF569 (zinc finger protein 569)
- RUMY3 (RUMY family member 3)
- TEAD4 (TEA domain transcription factor 4)
- KDM3A (lysine demethylase 3A)
- HLX (H2.0 like homeobox)
- CCDC77 (coiled-coil domain containing 77)
- EYA1 (EYA transcriptional coactivator and phosphatase 1)
- LPAR3 (lysophosphatidic acid receptor 3)
- SFRP1 (secreted frizzled related protein 1)
- NSMCE4A (NSE4A component of SMC5/6 complex)
- ADNP2 (ADNP homeobox 2)
- VCAN (versican)
